# Hermansky-Pudlak syndrome 11

Organism: Rattus norvegicus
Source: Rat Genome Database disease ontology annotations
Evidence codes: ISO sequence orthology

A Hermansky-Pudlak syndrome characterized by mild oculocutaneous albinism in association with a moderate bleeding diathesis that has material basis in homozygous mutation in the BLOC1S5 gene on chromosome 6p24.

Genes annotated directly (1):
- Bloc1s5 (biogenesis of lysosomal organelles complex 1 subunit 5): ISO from ClinVar; ISO from OMIM

Identifier: DOID:0061301
Synonyms: HPS11
Parent terms: is a Hermansky-Pudlak syndrome
